PMC7821690 F1
Homo sapiens, Enrichr library PFOCR Pathways 2023

Study: PMC7821690
Set type: genes read from a pathway figure of a published paper
Resource: https://pfocr.wikipathways.org/

Genes (13):
- PLP2 (proteolipid protein 2)
- IRS2 (insulin receptor substrate 2)
- JAK2 (Janus kinase 2)
- SRC (SRC proto-oncogene, non-receptor tyrosine kinase)
- FOXO1 (forkhead box O1)
- MAK (male germ cell associated kinase)
- MDM2 (MDM2 proto-oncogene)
- PTEN (phosphatase and tensin homolog)
- HIF1A (hypoxia inducible factor 1 subunit alpha)
- FOS (Fos proto-oncogene, AP-1 transcription factor subunit)
- BAD (BCL2 associated agonist of cell death)
- HMGA2 (high mobility group AT-hook 2)
- STAT3 (signal transducer and activator of transcription 3)
